Gene list: establishment of tissue polarity
Species: Homo sapiens
Database: Harmonizome dataset GO Biological Process Annotations 2015
Description: Coordinated organization of groups of cells in a tissue, such that they all orient to similar coordinates. (Gene Ontology, GO_0007164)
Link: http://amigo.geneontology.org/amigo/term/GO:0007164
Set type: biological process

Genes (14):
CELSR1, CTHRC1, DLG3, FOXF2, FUZ, FZD3, FZD6, GRHL3, PTK7, RPGRIP1L, TP63, VANGL2, WNT5A, WNT9B
